# Bradykinesia

Organism: Homo sapiens
Source: Harmonizome dataset DisGeNET Gene-Phenotype Associations
Set type: phenotype
Association: gene-phenotype associations curated from genetic association studies
Measurement: genetic association by data aggregation from genome-wide association and other genetic association studies

Bradykinesia literally means slow movement, and is used clinically to denote a slowness in the execution of movement (in contrast to hypokinesia, which is used to refer to slowness in the initiation of movement). (Human Phenotype Ontology, HP_0002067)

Genes (131):
- ACO1 (aconitase 1)
- ACTA1 (actin alpha 1, skeletal muscle)
- ADGRV1 (adhesion G protein-coupled receptor V1)
- ADH1C (alcohol dehydrogenase 1C (class I), gamma polypeptide)
- AFG3L2 (AFG3 like matrix AAA peptidase subunit 2)
- APOD (apolipoprotein D)
- APOE (apolipoprotein E)
- ASXL1 (ASXL transcriptional regulator 1)
- ATL1 (atlastin GTPase 1)
- ATP13A2 (ATPase cation transporting 13A2)
- ATP1A3 (ATPase Na+/K+ transporting subunit alpha 3)
- ATP6AP2 (ATPase H+ transporting accessory protein 2)
- ATXN1 (ataxin 1)
- ATXN2 (ataxin 2)
- ATXN3 (ataxin 3)
- ATXN8 (ataxin 8)
- BPIFA2 (BPI fold containing family A member 2)
- C19orf12 (chromosome 19 open reading frame 12)
- CCDC62 (coiled-coil domain containing 62)
- CHCHD2 (coiled-coil-helix-coiled-coil-helix domain containing 2)
- COASY (Coenzyme A synthase)
- COQ2 (coenzyme Q2, polyprenyltransferase)
- CSF1R (colony stimulating factor 1 receptor)
- CYP1A2 (cytochrome P450 family 1 subfamily A member 2)
- DCTN1 (dynactin subunit 1)
- DHDDS (dehydrodolichyl diphosphate synthase subunit)
- DNAJC12 (DnaJ heat shock protein family (Hsp40) member C12)
- DNAJC13 (DnaJ heat shock protein family (Hsp40) member C13)
- DNAJC6 (DnaJ heat shock protein family (Hsp40) member C6)
- DRD2 (dopamine receptor D2)
- DRD4 (dopamine receptor D4)
- EARS2 (glutamyl-tRNA synthetase 2, mitochondrial)
- EEF1A2 (eukaryotic translation elongation factor 1 alpha 2)
- EIF4G1 (eukaryotic translation initiation factor 4 gamma 1)
- FARS2 (phenylalanyl-tRNA synthetase 2, mitochondrial)
- FBXO7 (F-box protein 7)
- FMR1 (fragile X messenger ribonucleoprotein 1)
- FTL (ferritin light chain)
- GABRD (gamma-aminobutyric acid type A receptor subunit delta)
- GABRG2 (gamma-aminobutyric acid type A receptor subunit gamma2)
- GBA1 (glucosylceramidase beta 1)
- GCH1 (GTP cyclohydrolase 1)
- GIGYF2 (GRB10 interacting GYF protein 2)
- GLUD2 (glutamate dehydrogenase 2)
- GRIN2A (glutamate ionotropic receptor NMDA type subunit 2A)
- GRIN2B (glutamate ionotropic receptor NMDA type subunit 2B)
- HCN1 (hyperpolarization activated cyclic nucleotide gated potassium channel 1)
- HTR2C (5-hydroxytryptamine receptor 2C)
- HTRA2 (HtrA serine peptidase 2)
- HTT (huntingtin)
- IREB2 (iron responsive element binding protein 2)
- JPH3 (junctophilin 3)
- KBTBD13 (kelch repeat and BTB domain containing 13)
- KCNC3 (potassium voltage-gated channel subfamily C member 3)
- KLHL41 (kelch like family member 41)
- KMT2B (lysine methyltransferase 2B)
- LRP2 (LDL receptor related protein 2)
- LRRK2 (leucine rich repeat kinase 2)
- LYST (lysosomal trafficking regulator)
- MAPT (microtubule associated protein tau)
- MCF2L (MCF.2 cell line derived transforming sequence like)
- MSMB (microseminoprotein beta)
- MYORG (myogenesis regulating glycosidase)
- MYPN (myopalladin)
- NBN (nibrin)
- NEB (nebulin)
- NQO1 (NAD(P)H quinone dehydrogenase 1)
- NR4A2 (nuclear receptor subfamily 4 group A member 2)
- OPRL1 (opioid related nociceptin receptor 1)
- PAFAH1B1 (platelet activating factor acetylhydrolase 1b regulatory subunit 1)
- PANK2 (pantothenate kinase 2)
- PARK7 (Parkinsonism associated deglycase)
- PDE8B (phosphodiesterase 8B)
- PDGFB (platelet derived growth factor subunit B)
- PDGFRB (platelet derived growth factor receptor beta)
- PINK1 (PTEN induced kinase 1)
- PLA2G6 (phospholipase A2 group VI)
- PODXL (podocalyxin like)
- POLG (DNA polymerase gamma, catalytic subunit)
- POLG2 (DNA polymerase gamma 2, accessory subunit)
- PPP1R1B (protein phosphatase 1 regulatory inhibitor subunit 1B)
- PPP2R2B (protein phosphatase 2 regulatory subunit Bbeta)
- PRKAR1B (protein kinase cAMP-dependent type I regulatory subunit beta)
- PRKN (parkin RBR E3 ubiquitin protein ligase)
- PRKRA (protein activator of interferon induced protein kinase EIF2AK2)
- PRNP (prion protein (Kanno blood group))
- PSEN1 (presenilin 1)
- PSPH (phosphoserine phosphatase)
- PSPN (persephin)
- PTS (6-pyruvoyltetrahydropterin synthase)
- RAB39B (RAB39B, member RAS oncogene family)
- REG1A (regenerating family member 1 alpha)
- RGS2 (regulator of G protein signaling 2)
- RIDA (reactive intermediate imine deaminase A)
- RRM2B (ribonucleotide reductase regulatory TP53 inducible subunit M2B)
- SCN1A (sodium voltage-gated channel alpha subunit 1)
- SCN1B (sodium voltage-gated channel beta subunit 1)
- SCN2A (sodium voltage-gated channel alpha subunit 2)
- SCN9A (sodium voltage-gated channel alpha subunit 9)
- SF3B1 (splicing factor 3b subunit 1)
- SLC18A2 (solute carrier family 18 member A2)
- SLC20A2 (solute carrier family 20 member 2)
- SLC25A4 (solute carrier family 25 member 4)
- SLC30A10 (solute carrier family 30 member 10)
- SLC39A14 (solute carrier family 39 member 14)
- SLC6A3 (solute carrier family 6 member 3)
- SNCA (synuclein alpha)
- SNCAIP (synuclein alpha interacting protein)
- SOD2 (superoxide dismutase 2)
- SPR (sepiapterin reductase)
- STX1B (syntaxin 1B)
- STXBP3 (syntaxin binding protein 3)
- SYNJ1 (synaptojanin 1)
- TAF1 (TATA-box binding protein associated factor 1)
- TBP (TATA-box binding protein)
- TET2 (tet methylcytosine dioxygenase 2)
- TH (tyrosine hydroxylase)
- TK2 (thymidine kinase 2)
- TMEM106B (transmembrane protein 106B)
- TMEM240 (transmembrane protein 240)
- TPM2 (tropomyosin 2)
- TPM3 (tropomyosin 3)
- TTC19 (tetratricopeptide repeat domain 19)
- TUBB6 (tubulin beta 6 class V)
- TWNK (twinkle mtDNA helicase)
- UCHL1 (ubiquitin C-terminal hydrolase L1)
- VPS13C (vacuolar protein sorting 13 homolog C)
- VPS35 (VPS35 retromer complex component)
- WDR45 (WD repeat domain 45)
- XPA (XPA, DNA damage recognition and repair factor)
- YWHAE (tyrosine 3-monooxygenase/tryptophan 5-monooxygenase activation protein epsilon)

Link: https://www.disgenet.org/browser/0/1/0/C0233565
